# WNK1

Organism: Homo sapiens
Source: Harmonizome dataset Kinase Library Serine Threonine Kinome Atlas
Set type: kinase
Association: substrate-kinase associations from high-thorughput phosphoproteomics data
Measurement: protein phosphorylation by PSPA

WNK lysine deficient protein kinase 1. This gene encodes a member of the WNK subfamily of serine/threonine protein kinases. The encoded protein may be a key regulator of blood pressure by controlling the transport of sodium and chloride ions. Mutations in this gene have been associated with pseudohypoaldosteronism type II and hereditary sensory neuropathy type II. Alternatively spliced transcript variants encoding different isoforms have been described but the full-length nature of all of them has yet to be determined.[provided by RefSeq, May 2010] (NCBI Entrez Gene Database, 65125)

Genes (100):
NOLC1, CD74, TJP2, TRA2A, IRS1, PDE3A, H2BC3, ARHGEF18, ACIN1, ORAI1, YLPM1, ATP8B1, CAAP1, LEMD2, FXYD1, TWIST1, SETD2, TLN1, RPL31, DDX54, TPPP, DR1, IL2RA, UBE2O, KCNJ1,
THRAP3, DMXL1, CNOT3, SELENON, ARHGAP19, PALLD, SELL, RPS6, CWC22, STK39, MYH7, GPATCH8, MSX2, MPRIP, ZBTB44, PRICKLE3, TOR4A, EGFR, PLEK, TRPS1, SRSF2, PIGB, P2RY2, SHC1, ZC3HAV1,
SRBD1, DSP, CHERP, PHF2, ATRX, PEBP1, ANKRD33B, MIDEAS, PRM2, DUOX1, TP53BP1, CHKB, RSF1, CDCA5, KDM1A, SYT6, ILF3, DONSON, CYTH2, HOXA9, SRSF10, RAN, ABCB1, PTPN22, RGS18,
SRRM2, KCNH2, SYTL1, FOXP3, UBR5, CDC25A, RALA, KCNK12, SETD1A, NUMB, RBM15B, LIMK2, NCAPH, SF1, RSBN1, GNA15, MYOD1, LLGL1, MARCKS, H2AX, MORC3, REV3L, JMJD6, CLK3, GIT2
